microRNA: gga-miR-1699
Species: Gallus gallus
Database: miRDB v6.0
Method: targets predicted by MirTarget, scored from 50 to 100; a score above 80 is most likely real

Predicted targets, score 80 to 90 (46):
ACSL6, ANKRD46, ARL14, ATP8B4, COL6A3, CYP3A4, DCAF13, DCLK1, DUSP27, ENTREP2, F12, FLT3, FRS3, GAB3, GIGYF2, GMPR2, GPR107, HIVEP3, ITM2C, KRT7, LIN7A, LONP2, LY6E, MAP3K9, OSTF1,
PAPSS2, PGPEP1, PLXND1, PPP2R2C, RALGPS2, RASL10B, RASSF8, S100F, SLC24A3, SNX3, SPAG6, SSB, STK10, STYK1, TMEM139, TOLLIP, TRAM2, TRIM41, TSHZ1, ZFHX4, ZRSR2

Predicted targets, score 90 to 100 (12):
- RAP2A (RAP2A, member of RAS oncogene family)
- SEPTIN8 (septin 8)
- MSI2 (musashi RNA binding protein 2)
- ATP2A2 (ATPase sarcoplasmic/endoplasmic reticulum Ca2+ transporting 2)
- FOXK1 (forkhead box K1)
- VGLL4 (vestigial like family member 4)
- EPHB2 (EPH receptor B2)
- TSHZ3 (teashirt zinc finger homeobox 3)
- CHIC1 (cysteine rich hydrophobic domain 1)
- AMOTL1 (angiomotin like 1)
- PPM1F (protein phosphatase, Mg2+/Mn2+ dependent 1F)
- EGLN1 (egl-9 family hypoxia inducible factor 1)

Transcript models since retired from RefSeq, score 80 or more (28):
- XM_004936179
- XM_004940143
- XM_004940823
- XM_004948237
- XM_015274291
- XM_015277444
- XM_015277476
- XM_015277477
- XM_015281664
- XM_015283352
- XM_015285826
- XM_015285827
- XM_015286434
- XM_015289144
- XM_015289151
- XM_015290287
- XM_015291781
- XM_015293057
- XM_015294079
- XM_015294293
- XM_015294799
- XM_015297573
- XM_015298976
- XM_015299169
- XM_015299170
- XM_015300418
- XM_416117
- XM_424597
